Organism: Homo sapiens
Source: Probes & Drugs

Targets (18):
- ACVR1B (activin A receptor type 1B): inhibitor; biochemical pActivity 5.95
- AKT3 (AKT serine/threonine kinase 3): inhibitor; biochemical pActivity 5.84
- CIT (citron rho-interacting serine/threonine kinase): inhibitor; biochemical pActivity 5.62
- CSNK1A1 (casein kinase 1 alpha 1): inhibitor; biochemical pActivity 6.15
- CSNK1D (casein kinase 1 delta): inhibitor; biochemical pActivity 7.06
- CSNK1E (casein kinase 1 epsilon): inhibitor; biochemical pActivity 6.92
- MAP2K3 (mitogen-activated protein kinase kinase 3): inhibitor
- MAP2K4 (mitogen-activated protein kinase kinase 4): inhibitor
- MAPK10 (mitogen-activated protein kinase 10): inhibitor; biochemical pActivity 6.31
- MAPK11 (mitogen-activated protein kinase 11): biochemical pActivity 6.32
- MAPK12 (mitogen-activated protein kinase 12): biochemical pActivity 6.32
- MAPK13 (mitogen-activated protein kinase 13): biochemical pActivity 6.32
- MAPK14 (mitogen-activated protein kinase 14): biochemical pActivity 6.32
- MAPK9 (mitogen-activated protein kinase 9): inhibitor; biochemical pActivity 6.13
- MAPKAPK2 (MAPK activated protein kinase 2): inhibitor; biochemical pActivity 6.22
- MYLK3 (myosin light chain kinase 3): inhibitor; biochemical pActivity 6.15
- RIPK2 (receptor interacting serine/threonine kinase 2): inhibitor; biochemical pActivity 6.08
- TGFBR1 (transforming growth factor beta receptor 1): inhibitor; biochemical pActivity 5.75

Compound: SB-216385
